# P6.aaa

Organism: Caenorhabditis elegans
Source: WormBase anatomy annotations

post-embryonic cell of pedigree P6.aaa

Genes expressed here (1):
- pag-3 (Zinc finger protein GFI1 homolog pag-3): WBPaper00002800; WBPaper00005229

Identifier: WBbt:0007258
Parent terms: is a post-embryonic cell
